GO term: ceramide binding
Species: Canis lupus familiaris
Database: Gene Ontology annotations
Description: Binding to a ceramide, a class of lipids composed of sphingosine linked to a fatty acid. Ceramides are a major component of cell membranes.
Identifier: GO:0097001
Parent terms: is a sphingolipid binding
Child terms with annotated genes: ganglioside binding (4); ceramide 1-phosphate binding (4)
Aspect: molecular function
Evidence codes: IBA biological aspect of ancestor; IEA electronic annotation; ISS sequence or structural similarity

Genes annotated directly (2):
- CLN8 (CLN8 transmembrane ER and ERGIC protein): enables, ISS; IBA; IEA
- PLEKHA8 (pleckstrin homology domain containing A8): enables, IEA; ISS

Further genes annotated to more specific terms (7):
CLIP3, CPTP, EPDR1, GLTP, GLTPD2, PSAP, RTN4R
